Organism: Homo sapiens
Source: Harmonizome dataset Reactome Pathways 2014
Set type: pathway

Genes (10):
- LEFTY1 (left-right determination factor 1)
- LEFTY2 (left-right determination factor 2)
- ACVR1B (activin A receptor type 1B)
- NODAL (nodal growth differentiation factor)
- CRIPTO (cripto, EGF-CFC family member)
- CER1 (cerberus 1, DAN family BMP antagonist)
- ACVR2A (activin A receptor type 2A)
- CFC1 (cryptic, EGF-CFC family member 1)
- ACVR2B (activin A receptor type 2B)
- ACVR1C (activin A receptor type 1C)

Gene set: Regulation of signaling by NODAL
Link: http://www.reactome.org/PathwayBrowser/#/R-HSA-1433617
